ciliary basal body
Homo sapiens, Harmonizome dataset GO Cellular Component Annotations 2015

A membrane-tethered, short cylindrical array of microtubules and associated proteins found at the base of a eukaryotic cilium (also called flagellum) that is similar in structure to a centriole and derives from it. The cilium basal body is the site of assembly and remodelling of the cilium and serves as a nucleation site for axoneme growth. As well as anchoring the cilium, it is thought to provide a selective gateway regulating the entry of ciliary proteins and vesicles by intraflagellar transport. (Gene Ontology, GO_0036064)

Link: http://amigo.geneontology.org/amigo/term/GO:0036064
Set type: cellular component

Genes (81):
- RP2 (RP2 activator of ARL3 GTPase)
- DZIP1L (DAZ interacting zinc finger protein 1 like)
- C2CD3 (C2 domain containing 3 centriole elongation regulator)
- RPGRIP1L (RPGRIP1 like)
- SSNA1 (SS nuclear autoantigen 1)
- PCM1 (pericentriolar material 1)
- AGBL2 (AGBL carboxypeptidase 2)
- CILK1 (ciliogenesis associated kinase 1)
- CCSAP (centriole, cilia and spindle associated protein)
- CETN2 (centrin 2)
- KIFAP3 (kinesin associated protein 3)
- CEP41 (centrosomal protein 41)
- PCNT (pericentrin)
- BBOF1 (basal body orientation factor 1)
- BBS1 (Bardet-Biedl syndrome 1)
- TBC1D30 (TBC1 domain family member 30)
- POC1A (POC1 centriolar protein A)
- DZIP1 (DAZ interacting zinc finger protein 1)
- IFT172 (intraflagellar transport 172)
- MARK4 (microtubule affinity regulating kinase 4)
- TTC8 (tetratricopeptide repeat domain 8)
- NME7 (NME/NM23 family member 7)
- CIMAP3 (ciliary microtubule associated protein 3)
- CPLANE2 (ciliogenesis and planar polarity effector complex subunit 2)
- B9D2 (B9 domain containing 2)
- BBS4 (Bardet-Biedl syndrome 4)
- TTLL6 (tubulin tyrosine ligase like 6)
- CFAP20 (cilia and flagella associated protein 20)
- IFT140 (intraflagellar transport 140)
- DYNC2LI1 (dynein cytoplasmic 2 light intermediate chain 1)
- IFT81 (intraflagellar transport 81)
- CYLD (CYLD lysine 63 deubiquitinase)
- IFT88 (intraflagellar transport 88)
- AHI1 (Abelson helper integration site 1)
- IFT56 (intraflagellar transport 56)
- CFAP126 (cilia and flagella associated protein 126)
- TTBK2 (tau tubulin kinase 2)
- PTPN23 (protein tyrosine phosphatase non-receptor type 23)
- RAB8A (RAB8A, member RAS oncogene family)
- NEDD1 (NEDD1 gamma-tubulin ring complex targeting factor)
- DISC1 (DISC1 scaffold protein)
- RTTN (rotatin)
- OFD1 (OFD1 centriole and centriolar satellite protein)
- AKAP9 (A-kinase anchoring protein 9)
- AGBL4 (AGBL carboxypeptidase 4)
- TUBG1 (tubulin gamma 1)
- IFT54 (intraflagellar transport 54)
- IRS1 (insulin receptor substrate 1)
- KNCN (kinocilin)
- CEP290 (centrosomal protein 290)
- EVC (EvC ciliary complex subunit 1)
- CEP19 (centrosomal protein 19)
- TOPORS (TOP1 binding arginine/serine rich protein, E3 ubiquitin ligase)
- AKT1 (AKT serine/threonine kinase 1)
- BBS2 (Bardet-Biedl syndrome 2)
- PKD2 (polycystin 2, transient receptor potential cation channel)
- PKHD1 (PKHD1 ciliary IPT domain containing fibrocystin/polyductin)
- BBS5 (Bardet-Biedl syndrome 5)
- KIF17 (kinesin family member 17)
- MKS1 (MKS transition zone complex subunit 1)
- BBS7 (Bardet-Biedl syndrome 7)
- EZR (ezrin)
- IFT46 (intraflagellar transport 46)
- B9D1 (B9 domain containing 1)
- RAB28 (RAB28, member RAS oncogene family)
- FAM161A (FAM161 centrosomal protein A)
- CEP20 (centrosomal protein 20)
- IFT20 (intraflagellar transport 20)
- KIAA0586 (KIAA0586)
- SPATA7 (spermatogenesis associated 7)
- TBC1D7 (TBC1 domain family member 7)
- IFT57 (intraflagellar transport 57)
- DYNC2I2 (dynein 2 intermediate chain 2)
- POC1B (POC1 centriolar protein B)
- ODAD3 (outer dynein arm docking complex subunit 3)
- PSEN2 (presenilin 2)
- RPGR (retinitis pigmentosa GTPase regulator)
- IFT122 (intraflagellar transport 122)
- SSX2IP (SSX family member 2 interacting protein)
- CYS1 (cystin 1)
- WDR35 (WD repeat domain 35)
